Gene list: H3255
Species: Homo sapiens
Database: Harmonizome dataset COSMIC Cell Line Gene Mutation Profiles
Set type: cell line
Association: gene-cell line associations by mutation of gene in cell line
Measurement: gene mutation by data aggregation

Genes (394):
FBXO24, PCDH15, PRMT2, SLC35A4, PLCXD3, H1-2, FAM151B, NADSYN1, ZBTB17, ZNF654, FAM193A, LRBA, CYP4F22, ZFR, BBX, LRFN5, ZCCHC8, GNA12, CYP4X1, PTPRH, MOB3C, RGL1, RRBP1, FLG, SLC9A8,
CERK, NISCH, SPAG11B, HDX, GSTO2, MMP3, NOTCH3, ZNF267, HMCN1, DENND1C, TKTL2, STYXL2, CIP2A, LAMA1, MYLK3, TRIM51, IL17RA, ZNF841, C8B, FAM120B, SI, CLCN4, FAM24B, MYCBP2, PPFIBP1,
ABCA5, ADAMTSL2, KCNA6, MDGA2, RNF133, ATP6V0A1, DVL2, TRIOBP, AQP7, TPH1, TBC1D10C, MAPKAPK5, OR1L4, GIT2, PTPRF, CACNA1A, DIDO1, ITGB5, LTN1, OR6C4, LTK, ZNF623, BBOX1, THBS2, NME8,
MAGEA12, UGT1A9, GAD2, SYT7, PIP5K1A, ATXN2, LPO, SPINK1, YTHDF3, IFI44, TRIP12, COL17A1, BMP15, UNC80, CALD1, RPS5, TNFRSF8, NTSR1, DUSP5, PAXBP1, INPP5F, DDX12P, NHLRC1, EFCAB5, BRSK1,
TSHZ3, ASB13, MYH8, CENPF, SCN1A, PEX6, WDR93, GALNT16, GRIN2B, STON1-GTF2A1L, ZMYND8, VCPIP1, BOLL, EGFR, ZBTB14, TMEM72, DPY19L2, MESP2, ANK2, DST, GALNT11, ARMCX1, KRTAP10-5, SCN4A, H2AC13,
NIBAN1, ZNF736, SLC4A7, HBB, USP42, PCDHA7, BCL6B, XRCC6, ZNF655, NPSR1, PROKR1, SPTBN1, SERINC1, PDZD2, ANO6, CMTM2, ZFHX4, ODAD4, CLN5, NMUR2, CNTNAP4, ZNF70, BRSK2, RNF32, TMEM63C,
AHNAK2, GALNT8, ATP8B3, LLGL1, CYP4F3, CDH8, MYO3A, FAM47B, MN1, GTF2A1L, OR52R1, SPANXN2, PTPRN2, TRIM39, IQGAP2, SNAP29, OR8I2, ASXL3, TSR1, SNRNP70, FBXO22, FTH1P19, ZSCAN5DP, NCKAP1L, TMTC2,
ZNF451, PRUNE2, DSP, HUWE1, OR2V2, SLIT2, HTT, ATF4, OR1S1, PAFAH1B2, TEDDM1, ELAPOR2, GLIPR1L1, MAB21L3, SYT17, POLM, MGAT4B, FASN, BLNK, ALMS1, CDIPT, HLA-B, SNX1, NFATC1, DTHD1,
GABRA5, MECP2, MAP3K4, TRIM33, ZNF479, OR9A2, UEVLD, ARHGAP5, NFIC, SCGN, LIM2, DLGAP2, NLRP11, CSPG5, AHR, LYSMD2, SCAF4, XPNPEP1, RSF1, USP6, PLCB1, RGS7BP, LATS1, SULF2, EMILIN1,
HSPBAP1, ZDBF2, NMUR1, TPTE, RALYL, NDC1, DCDC2C, UBE2D4, WDR37, ATP8B1, KCNC2, OPRM1, FMN2, KCTD7, SLC24A4, TUT4, MRGPRD, OR4D11, SEMA3G, C3, SCN10A, AGER, ISM2, SHPK, EHD3,
USP32, SMAD9, SYCP1, IQCC, GCM1, ACSM2A, NLRP4, RNH1, ACAD10, GREB1, MUC12, TTN, PPP1R26, PAXIP1, PHF8, CT47B1, NIN, CPNE9, CRYBB1, EML5, MEX3B, KIFAP3, TRAF3, PDE4D, EPHA3,
PTK2B, ING5, OXTR, HSPA12A, MEIS1, HS6ST3, NEB, F8, WDR90, RUFY4, WNK3, TLR4, SLC12A4, DSG4, FASTKD1, PAK1, SYNJ1, CAP2, CYP20A1, OSBPL2, SCUBE1, MYT1, PTPRS, KBTBD12, DMXL1,
BLTP1, CXCR2, FANCM, SP1, ZSWIM4, SIGLEC6, CNKSR2, CYP2C19, HLA-C, DTNB, EVC2, KRT6B, SPHKAP, NLRP12, GFRAL, STAG3, KANK4, SAMD9L, AP4B1, GP2, LRP1B, METTL17, MSANTD1, CUL4A, SLC36A4,
VCAN, ASPM, PREX1, SLC19A1, FHDC1, TAAR5, HCLS1, ZNF513, WRN, ITPR3, WIPF1, TNFRSF25, KCNQ1, EVL, DNAH1, CCNY, ADPRH, NOBOX, DCHS1, CD200R1L, DIP2B, POU6F2, RANGAP1, RPAP1, TOGARAM1,
SYCP2, LRRTM1, SH2D5, BFSP1, HJURP, FOSL2, ZNF431, CCDC88B, STAC3, DCLRE1A, ZBTB40, RIF1, STK11IP, MAK16, TSFM, CR2, FKBP4, H3C11, TLR7, DCAF12L2, BRWD1, SLC35A5, ANKRD17, TXNRD1, CACNG7,
OSMR, GJA8, POLR3A, SLC25A42, HCFC2, ACSBG1, IGSF8, MYO1F, TP53, MYOM2, LRRC7, OR8H1, NXN, GOSR1, KIAA1671, NLGN1, PEX5L, ERN1, MVP
